GO term: protein-containing complex organization
Species: Dictyostelium discoideum
Database: Gene Ontology annotations
Description: Any process in which macromolecules aggregate, disaggregate, or are modified, resulting in the formation, disassembly, or alteration of a protein complex.
Identifier: GO:0043933
Synonyms: protein complex subunit organisation; protein complex subunit organization
Parent terms: is a cellular component organization
Child terms with annotated genes: nuclear pore organization (7); protein-containing complex disassembly (47); protein-containing complex assembly (298); protein-DNA complex organization (39); protein-RNA complex organization (87)
Aspect: biological process
Further genes annotated only to more specific terms: 346
Evidence codes: IMP mutant phenotype

Genes annotated directly (1):
- DDB_G0288569 (hypothetical protein): acts upstream of or within, IMP PMID:30061306
